Organism: Homo sapiens
Source: Enrichr library Rummagene transcription factors
Set type: gene sets mined from supplementary tables of open-access papers
Resource: https://rummagene.com/

Genes (39):
ADH1A, ADH1B, ADH1C, CASKIN1, CATSPERT, CC2D2A, DNLZ, ETHE1, EYA1, FCGBP, FXR2, FZR1, GMEB2, HEG1, HELLS, HELZ2, HORMAD1, JAK2, JPT1, MED11, MRNIP, MRS2, NDUFV2, ODAD4, PJA2,
POFUT1, PPARG, PTPN22, RNH1, SESN1, SIDT1, SMOC1, SNTB1, TGOLN2, THPO, TSHZ3, TXNRD3, USP1, VCPIP1

Gene set: PMC10290283-biol-2022-0622-sm3.pdf-124-ZFP1 ZFP1
Study: PMC10290283
